Organism: Homo sapiens
Source: miEAA, MNDR precursor

microRNAs (548):
hsa-let-7f-2 hsa-mir-633 hsa-mir-323b hsa-mir-498 hsa-mir-760 hsa-mir-432 hsa-mir-1271 hsa-mir-487b hsa-let-7a-1 hsa-mir-452 hsa-mir-187 hsa-mir-630 hsa-mir-371a hsa-mir-124-2 hsa-mir-214 hsa-mir-135a-1 hsa-mir-375 hsa-mir-635 hsa-mir-20b hsa-mir-320b-2 hsa-mir-1184-1 hsa-mir-448 hsa-mir-320a hsa-mir-1-1 hsa-mir-513b
hsa-mir-520c hsa-mir-372 hsa-mir-548a-2 hsa-mir-23b hsa-mir-1302-6 hsa-mir-216b hsa-mir-378b hsa-mir-136 hsa-mir-1260a hsa-mir-24-2 hsa-mir-944 hsa-mir-1179 hsa-mir-221 hsa-mir-1266 hsa-mir-203a hsa-mir-938 hsa-mir-506 hsa-mir-516b-2 hsa-mir-181a-2 hsa-mir-650 hsa-mir-101-2 hsa-mir-3179-2 hsa-mir-941-3 hsa-mir-632 hsa-mir-488
hsa-mir-1972-1 hsa-mir-1183 hsa-mir-328 hsa-mir-500b hsa-mir-128-2 hsa-mir-569 hsa-mir-521-2 hsa-mir-132 hsa-mir-103b-2 hsa-mir-941-1 hsa-mir-146a hsa-mir-29b-2 hsa-mir-522 hsa-mir-518c hsa-mir-658 hsa-mir-521-1 hsa-mir-142 hsa-mir-515-2 hsa-mir-107 hsa-mir-516a-1 hsa-mir-34b hsa-mir-1293 hsa-mir-125a hsa-mir-9-2 hsa-mir-922
hsa-mir-92a-1 hsa-mir-512-1 hsa-mir-624 hsa-mir-378i hsa-mir-655 hsa-mir-583 hsa-mir-299 hsa-mir-338 hsa-mir-885 hsa-mir-7-1 hsa-mir-765 hsa-mir-642a hsa-mir-625 hsa-mir-454 hsa-mir-155 hsa-mir-135a-2 hsa-mir-149 hsa-mir-429 hsa-let-7d hsa-mir-7-3 hsa-mir-622 hsa-mir-450a-2 hsa-mir-193a hsa-mir-497 hsa-mir-548a-3
hsa-mir-1302-2 hsa-mir-1322 hsa-mir-105-1 hsa-mir-410 hsa-mir-1285-2 hsa-mir-518a-2 hsa-mir-150 hsa-mir-185 hsa-mir-424 hsa-mir-711 hsa-mir-1290 hsa-mir-145 hsa-mir-619 hsa-mir-224 hsa-mir-654 hsa-mir-384 hsa-mir-1302-8 hsa-mir-30a hsa-mir-377 hsa-mir-302f hsa-mir-550b-2 hsa-mir-485 hsa-mir-339 hsa-mir-30d hsa-mir-378g
hsa-mir-510 hsa-mir-616 hsa-mir-10b hsa-mir-365a hsa-mir-98 hsa-mir-28 hsa-mir-198 hsa-mir-218-1 hsa-mir-518e hsa-mir-575 hsa-mir-542 hsa-let-7c hsa-mir-30c-2 hsa-mir-602 hsa-mir-16-2 hsa-mir-617 hsa-mir-216a hsa-mir-409 hsa-mir-1273c hsa-mir-627 hsa-mir-124-1 hsa-mir-190b hsa-mir-519c hsa-mir-100 hsa-mir-208b
hsa-mir-147a hsa-mir-1296 hsa-mir-9-3 hsa-mir-611 hsa-mir-1258 hsa-let-7e hsa-mir-449b hsa-mir-513a-2 hsa-mir-527 hsa-mir-628 hsa-mir-520h hsa-mir-508 hsa-mir-182 hsa-mir-378e hsa-mir-9-1 hsa-mir-509-2 hsa-mir-589 hsa-mir-450a-1 hsa-mir-19b-2 hsa-mir-550b-1 hsa-mir-147b hsa-mir-935 hsa-mir-197 hsa-mir-3179-1 hsa-mir-10a
hsa-mir-154 hsa-mir-4306 hsa-mir-1202 hsa-mir-1236 hsa-mir-92a-2 hsa-mir-504 hsa-mir-190a hsa-mir-1471 hsa-mir-188 hsa-mir-590 hsa-mir-210 hsa-mir-582 hsa-mir-1224 hsa-let-7b hsa-mir-125b-1 hsa-mir-595 hsa-mir-148b hsa-mir-27b hsa-mir-134 hsa-mir-127 hsa-mir-383 hsa-mir-1180 hsa-mir-1323 hsa-mir-335 hsa-mir-507
hsa-mir-125b-2 hsa-mir-495 hsa-mir-567 hsa-mir-301b hsa-mir-381 hsa-mir-15b hsa-mir-302d hsa-mir-15a hsa-mir-26a-2 hsa-mir-548c hsa-mir-153-2 hsa-mir-493 hsa-mir-548a-1 hsa-mir-661 hsa-mir-550a-2 hsa-mir-151b hsa-mir-181b-1 hsa-mir-200b hsa-mir-421 hsa-mir-138-1 hsa-mir-758 hsa-mir-152 hsa-mir-1301 hsa-mir-557 hsa-mir-520g
hsa-mir-520e hsa-mir-511 hsa-let-7a-2 hsa-mir-572 hsa-mir-873 hsa-mir-320d-2 hsa-mir-449a hsa-mir-636 hsa-mir-369 hsa-mir-148a hsa-mir-610 hsa-mir-302c hsa-mir-1245a hsa-mir-544b hsa-mir-361 hsa-mir-101-1 hsa-mir-196b hsa-mir-211 hsa-mir-324 hsa-mir-20a hsa-mir-1228 hsa-mir-545 hsa-mir-608 hsa-mir-193b hsa-mir-517c
hsa-mir-4257 hsa-mir-340 hsa-mir-502 hsa-mir-593 hsa-mir-33b hsa-mir-1305 hsa-mir-373 hsa-mir-183 hsa-mir-103a-2 hsa-mir-664a hsa-mir-181d hsa-mir-139 hsa-mir-1207 hsa-mir-1233-2 hsa-mir-26a-1 hsa-mir-605 hsa-mir-365b hsa-mir-933 hsa-mir-520d hsa-mir-646 hsa-mir-500a hsa-mir-204 hsa-mir-376c hsa-mir-29c hsa-mir-518f
hsa-mir-668 hsa-mir-505 hsa-mir-516b-1 hsa-mir-138-2 hsa-mir-550a-3 hsa-mir-342 hsa-mir-30b hsa-mir-486-1 hsa-mir-302e hsa-mir-346 hsa-mir-526a-2 hsa-mir-1275 hsa-mir-17 hsa-mir-2110 hsa-mir-663a hsa-mir-151a hsa-mir-484 hsa-mir-103a-1 hsa-mir-767 hsa-mir-449c hsa-mir-640 hsa-mir-181b-2 hsa-mir-33a hsa-mir-514a-2 hsa-mir-494
hsa-mir-483 hsa-mir-520f hsa-mir-378d-1 hsa-mir-512-2 hsa-mir-591 hsa-mir-499b hsa-mir-22 hsa-mir-514a-1 hsa-mir-96 hsa-mir-548b hsa-mir-208a hsa-mir-425 hsa-mir-874 hsa-mir-146b hsa-mir-3130-2 hsa-mir-320c-1 hsa-mir-520b hsa-mir-26b hsa-mir-2355 hsa-mir-130a hsa-mir-548d-1 hsa-mir-744 hsa-mir-18a hsa-mir-1302-1 hsa-mir-552
hsa-mir-25 hsa-mir-499a hsa-mir-450b hsa-mir-29a hsa-mir-99a hsa-mir-3130-1 hsa-mir-641 hsa-mir-526b hsa-mir-517a hsa-mir-196a-2 hsa-mir-1915 hsa-mir-153-1 hsa-mir-519e hsa-mir-329-1 hsa-mir-551a hsa-let-7g hsa-mir-3940 hsa-mir-186 hsa-mir-1233-1 hsa-mir-199b hsa-mir-345 hsa-mir-200c hsa-mir-1287 hsa-mir-143 hsa-mir-490
hsa-mir-370 hsa-mir-638 hsa-mir-181c hsa-mir-433 hsa-mir-612 hsa-mir-1234 hsa-mir-126 hsa-let-7f-1 hsa-mir-1247 hsa-mir-196a-1 hsa-mir-92b hsa-mir-194-1 hsa-mir-99b hsa-mir-621 hsa-mir-1-2 hsa-mir-302b hsa-mir-550a-1 hsa-mir-1227 hsa-mir-1302-7 hsa-mir-514a-3 hsa-mir-718 hsa-mir-489 hsa-mir-492 hsa-mir-199a-2 hsa-mir-516a-2
hsa-mir-1285-1 hsa-mir-647 hsa-mir-942 hsa-mir-7-2 hsa-mir-3163 hsa-mir-487a hsa-mir-544a hsa-mir-513a-1 hsa-mir-130b hsa-mir-320b-1 hsa-mir-301a hsa-mir-509-1 hsa-mir-596 hsa-mir-320d-1 hsa-mir-663b hsa-mir-941-4 hsa-mir-1256 hsa-mir-378c hsa-mir-31 hsa-mir-124-3 hsa-mir-519d hsa-mir-21 hsa-mir-106a hsa-mir-671 hsa-mir-600
hsa-mir-320c-2 hsa-mir-766 hsa-mir-222 hsa-mir-601 hsa-mir-133a-1 hsa-let-7i hsa-mir-532 hsa-mir-2861 hsa-mir-202 hsa-mir-1231 hsa-mir-27a hsa-mir-659 hsa-mir-337 hsa-mir-141 hsa-mir-200a hsa-mir-1302-4 hsa-mir-129-1 hsa-mir-548d-2 hsa-let-7a-3 hsa-mir-648 hsa-mir-24-1 hsa-mir-298 hsa-mir-23a hsa-mir-564 hsa-mir-376a-1
hsa-mir-330 hsa-mir-382 hsa-mir-1303 hsa-mir-378a hsa-mir-518a-1 hsa-mir-1302-3 hsa-mir-30e hsa-mir-1299 hsa-mir-615 hsa-mir-323a hsa-mir-326 hsa-mir-1246 hsa-mir-524 hsa-mir-423 hsa-mir-503 hsa-mir-3151 hsa-mir-519b hsa-mir-32 hsa-mir-515-1 hsa-mir-455 hsa-mir-539 hsa-mir-223 hsa-mir-374b hsa-mir-584 hsa-mir-1245b
hsa-mir-34a hsa-mir-652 hsa-mir-574 hsa-mir-501 hsa-mir-662 hsa-mir-215 hsa-mir-1909 hsa-mir-614 hsa-mir-603 hsa-mir-296 hsa-mir-195 hsa-mir-708 hsa-mir-3148 hsa-mir-329-2 hsa-mir-637 hsa-mir-660 hsa-mir-331 hsa-mir-1302-5 hsa-mir-376a-2 hsa-mir-518b hsa-mir-93 hsa-mir-302a hsa-mir-199a-1 hsa-mir-509-3 hsa-mir-3179-3
hsa-mir-561 hsa-mir-378h hsa-mir-122 hsa-mir-1249 hsa-mir-140 hsa-mir-133a-2 hsa-mir-367 hsa-mir-297 hsa-mir-411 hsa-mir-95 hsa-mir-191 hsa-mir-3196 hsa-mir-431 hsa-mir-519a-1 hsa-mir-374a hsa-mir-376b hsa-mir-1229 hsa-mir-218-2 hsa-mir-135b hsa-mir-422a hsa-mir-217 hsa-mir-519a-2 hsa-mir-769 hsa-mir-526a-1 hsa-mir-19b-1
hsa-mir-379 hsa-mir-105-2 hsa-mir-325 hsa-mir-513c hsa-mir-362 hsa-mir-29b-1 hsa-mir-599 hsa-mir-523 hsa-mir-592 hsa-mir-525 hsa-mir-629 hsa-mir-378f hsa-mir-570 hsa-mir-192 hsa-mir-300 hsa-mir-1286 hsa-mir-34c hsa-mir-571 hsa-mir-106b hsa-mir-1297 hsa-mir-577 hsa-mir-30c-1 hsa-mir-128-1 hsa-mir-598 hsa-mir-103b-1
hsa-mir-18b hsa-mir-675 hsa-mir-194-2 hsa-mir-19a hsa-mir-1469 hsa-mir-378d-2 hsa-mir-642b hsa-mir-144 hsa-mir-129-2 hsa-mir-16-1 hsa-mir-212 hsa-mir-491 hsa-mir-1827 hsa-mir-451a hsa-mir-205 hsa-mir-181a-1 hsa-mir-1181 hsa-mir-657 hsa-mir-451b hsa-mir-320e hsa-mir-3186 hsa-mir-520a hsa-mir-363

microRNA set: Osteoporosis
